Gene list: annotated
Species: Homo sapiens
Database: Harmonizome dataset GeneRIF Biological Term Annotations
Set type: biological term
Association: gene-biological term associations from literature-supported statements describing functions of genes
Measurement: association by literature curation

Genes (10):
ADARB1, ADORA2A, CACNA1A, GRIA1, MGMT, MYO1A, SHBG, SLC6A1, SPECC1L, SPECC1L-ADORA2A
